# phospholipid scramblase activity

Organism: Homo sapiens
Source: Gene Ontology annotations
Aspect: molecular function
Evidence codes: IBA biological aspect of ancestor; IDA direct assay; IEA electronic annotation; IMP mutant phenotype; ISS sequence or structural similarity; NAS non-traceable author statement

Catalysis of the movement of phospholipids from one membrane bilayer leaflet to the other, by an ATP-independent mechanism.

Genes annotated directly (23):
- ANO3 (anoctamin 3): enables, IBA; IEA
- ANO4 (anoctamin 4): enables, IBA; IEA
- ANO6 (anoctamin 6): enables, IMP PMID:30700552; ISS; IBA; IEA
- ANO7 (anoctamin 7): enables, IBA
- ANO9 (anoctamin 9): enables, IBA; IEA
- ATG9A (autophagy related 9A): enables, IDA (has input 1,2-diacyl-sn-glycero-3-phosphocholine; has input 3-sn-phosphatidyl-L-serine(1-); has input 1,2-diacyl-sn-glycero-3-phosphoethanolamine zwitterion; part of phospholipid translocation; positively regulates autophagosome assembly) PMID:33106659; IDA (has input 1,2-diacyl-sn-glycero-3-phosphocholine; has input 1,2-diacyl-sn-glycero-3-phosphoethanolamine zwitterion; has input 3-sn-phosphatidyl-L-serine(1-); positively regulates autophagosome assembly; part of phospholipid translocation) PMID:33850023; IBA
- ATG9B (autophagy related 9B): enables, ISS (has input 1,2-diacyl-sn-glycero-3-phosphocholine; has input 3-sn-phosphatidyl-L-serine(1-); has input 1,2-diacyl-sn-glycero-3-phosphoethanolamine zwitterion; part of phospholipid translocation; positively regulates autophagosome assembly); ISS (has input 1,2-diacyl-sn-glycero-3-phosphocholine; has input 1,2-diacyl-sn-glycero-3-phosphoethanolamine zwitterion; has input 3-sn-phosphatidyl-L-serine(1-); positively regulates autophagosome assembly; part of phospholipid translocation); IBA
- CLPTM1L (CLPTM1 like): enables, IDA PMID:35344438
- PLSCR1 (phospholipid scramblase 1): enables, IDA PMID:10770950; IDA PMID:18629440; IDA PMID:23590222; IDA PMID:23659204; 7 more
- PLSCR2 (phospholipid scramblase 2): enables, NAS PMID:10930526; IDA (has input 1,2-diacyl-sn-glycero-3-phosphocholine) PMID:24648509; IEA
- PLSCR3 (phospholipid scramblase 3): enables, NAS PMID:10930526; IMP PMID:14573790; IMP PMID:18358005; IMP PMID:29337693; 3 more
- PLSCR4 (phospholipid scramblase 4): enables, NAS PMID:10930526; IDA (has input 1,2-diacyl-sn-glycero-3-phosphocholine; has input 3-sn-phosphatidyl-L-serine(1-)) PMID:23089641; IEA; IBA
- PLSCR5 (phospholipid scramblase family member 5): enables, IEA; IBA
- SERINC2 (serine incorporator 2): enables, IDA PMID:37474505
- SERINC3 (serine incorporator 3): enables, IDA PMID:37474505
- SERINC5 (serine incorporator 5): enables, IDA PMID:37474505
- TMEM41B (transmembrane protein 41B): enables, IDA (has input 1,2-diacyl-sn-glycero-3-phosphocholine; has input 1,2-diacyl-sn-glycero-3-phosphoethanolamine zwitterion; positively regulates autophagosome assembly; part of phospholipid translocation) PMID:33850023; IDA (part of phospholipid translocation; has input 1,2-diacyl-sn-glycero-3-phosphocholine; has input 3-sn-phosphatidyl-L-serine(1-); has input 1,2-diacyl-sn-glycero-3-phosphoethanolamine zwitterion; has input cholesterol) PMID:33929485; IDA (has input 1,2-diacyl-sn-glycero-3-phosphocholine; part of phospholipid translocation; occurs in endoplasmic reticulum membrane; occurs in endomembrane system) PMID:34015269
- TMEM63B (transmembrane protein 63B): enables, IMP PMID:39217145; IMP PMID:39424995; IDA PMID:39716028; IEA
- VDAC2 (voltage dependent anion channel 2): enables, IDA PMID:38065946
- VMP1 (vacuole membrane protein 1): enables, IDA (has input 1,2-diacyl-sn-glycero-3-phosphocholine; has input 1,2-diacyl-sn-glycero-3-phosphoethanolamine zwitterion; part of phospholipid translocation; positively regulates autophagosome assembly) PMID:33850023; IDA (part of phospholipid translocation; has input 1,2-diacyl-sn-glycero-3-phosphocholine; has input 3-sn-phosphatidyl-L-serine(1-); has input 1,2-diacyl-sn-glycero-3-phosphoethanolamine zwitterion; has input cholesterol) PMID:33929485; IBA
- XKR4 (XK related 4): enables, IDA (has input 3-sn-phosphatidyl-L-serine(1-); part of phosphatidylserine exposure on apoptotic cell surface) PMID:25231987; IDA (has input 3-sn-phosphatidyl-L-serine(1-)) PMID:33725486; IDA (has input 3-sn-phosphatidyl-L-serine(1-); part of phosphatidylserine exposure on apoptotic cell surface) PMID:37696806; IDA (has input 3-sn-phosphatidyl-L-serine(1-); part of phosphatidylserine exposure on apoptotic cell surface) PMID:40781244
- XKR8 (XK related 8): enables, IDA PMID:23845944; IDA (has input 3-sn-phosphatidyl-L-serine(1-); part of phosphatidylserine exposure on apoptotic cell surface) PMID:25231987; IDA (has input 3-sn-phosphatidyl-L-serine(1-); part of phosphatidylserine exposure on apoptotic cell surface) PMID:34625749; IDA (has input 3-sn-phosphatidyl-L-serine(1-); part of phosphatidylserine exposure on apoptotic cell surface) PMID:38364890; 1 more
- XKR9 (XK related 9): enables, IDA (has input 3-sn-phosphatidyl-L-serine(1-); part of phosphatidylserine exposure on apoptotic cell surface) PMID:25231987

Shown not to apply (3):
- PLSCR2 : enables, IDA PMID:24648509
- TMEM63A (transmembrane protein 63A): enables, IDA PMID:39716028
- TMEM63C (transmembrane protein 63C): enables, IDA PMID:39716028

Identifier: GO:0017128
Parent terms: is a intramembrane lipid carrier activity
